Gene group: Pyruvate dehydrogenase kinase family (PDK)
Species: Homo sapiens
Database: HGNC gene groups
Description: Activity of the mammalian pyruvate dehydrogenase complex is regulated by phosphorylation-dephosphorylation of three specific serine residues of the alpha subunit of the pyruvate dehydrogenase (E1) component. Phosphorylation is carried out by four pyruvate dehydrogenase kinase (PDK) isoenzymes. BCKDK is also a member the PDK gene family but has a different mitochondrial dehydrogenase substrate — in its case, the branched-chain α-ketoacid dehydrogenase complex (BCKDH). References: PMID:11486000.
Identifier: HGNC group 3633

Members (5):
BCKDK, PDK1, PDK2, PDK3, PDK4
